Organism: Homo sapiens
Source: miEAA, miRPathDB Reactome mature

microRNAs (9):
- hsa-miR-100-5p
- hsa-miR-186-5p
- hsa-miR-324-5p
- hsa-miR-331-3p
- hsa-miR-488-3p
- hsa-miR-493-3p
- hsa-miR-651-3p
- hsa-miR-653-5p
- hsa-miR-92a-3p

microRNA set: Dectin-1 mediated noncanonical NF-kB signaling
